Curated gene-disease associations, DisGeNET
Organism: Homo sapiens
Each line gives the genes, then the name.

MVD, PMVK -> Porokeratosis, Linear
GJB2 -> Porokeratotic eccrine ostial and dermal duct nevus
ALAD -> Porphobilinogen synthase deficiency
UROS, GATA1 -> Porphyria, Erythropoietic
HFE, PPOX -> Porphyria, South African type
ALAD -> Porphyrias, Hepatic
GNAQ, RASA1 -> Port-Wine Stain
GNA11, GNAQ -> Port-wine stain with oculocutaneous melanosis
CSF3, TTPA -> Position Sense Disorders
COL4A1, COL4A2 -> Post-traumatic Porencephaly
IFNA2 -> Posterior Ischemic Optic Neuropathy
TGFB1 -> Posterior Leukoencephalopathy Syndrome
LEPR -> Posterior pituitary disease
CRYAB -> Posterior polar cataract
TGFB1 -> Posterior reversible encephalopathy syndrome
CXCL8, SCN8A, SCN9A -> Postherpetic neuralgia
HNRNPR, RHOBTB2 -> Postnatal microcephaly
BTBD1, ZFAND6 -> Postoperative Residual Curarization
ITGB3 -> Posttransfusion purpura
SCN4A -> Potassium aggravated myotonia
RAI1, FLCN -> Potocki-Lupski syndrome
MECP2 -> Ppm-X Syndrome
MAGEL2 -> Prader-Willi-like syndrome
PREP -> Pre-Ictal Amnesia
PREP -> Pre-Ictal Memory Loss
HOXA13 -> Preaxial deficiency, postaxial polydactyly and hypospadias
CRH -> Precordial Catch Syndrome
STOX1 -> Preeclampsia Eclampsia 4
JAK2, FAAH, HSD11B2 -> Pregnancy Complications
NOS3, HP -> Pregnancy associated hypertension
KLKB1 -> Prekallikrein deficiency
CCL2, IL6 -> Premature Obstetric Labor
DIAPH2 -> Premature Ovarian Failure 2a
POF1B -> Premature Ovarian Failure 2b
BMP15 -> Premature Ovarian Failure 4
NOBOX -> Premature Ovarian Failure 5
FIGLA -> Premature Ovarian Failure 6
NOS3 -> Premature ventricular contractions
EPX -> Presentey Anomaly
SERPINH1 -> Preterm premature rupture of membranes (disorder)
